Organism: Homo sapiens
Source: Human Phenotype Ontology gene annotations

Genes with this phenotype in their diseases (7):
- GBA1 (glucosylceramidase beta 1): Gaucher disease-ophthalmoplegia-cardiovascular calcification syndrome (OMIM:231005); Gaucher disease type 3 (ORPHA:77261, occasional); Gaucher disease-ophthalmoplegia-cardiovascular calcification syndrome (ORPHA:2072, frequent)
- HGD (homogentisate 1,2-dioxygenase): Alkaptonuria (ORPHA:56, frequent); alkaptonuria (OMIM:203500)
- IFIH1 (interferon induced with helicase C domain 1): Singleton-Merten syndrome 1 (OMIM:182250)
- LMNA (lamin A/C): LMNA-related cardiocutaneous progeria syndrome (ORPHA:363618, very frequent); Hutchinson-Gilford progeria syndrome (ORPHA:740, occasional)
- MTX2 (metaxin 2): mandibuloacral dysplasia progeroid syndrome (OMIM:619127, 1/7)
- SLC34A2 (solute carrier family 34 member 2): Pulmonary alveolar microlithiasis (ORPHA:60025, very rare)
- ZMPSTE24 (zinc metallopeptidase STE24): Hutchinson-Gilford progeria syndrome (ORPHA:740, occasional)

Further genes annotated to more specific terms (1):
- FBN1 (fibrillin 1)

Phenotype: Mitral valve calcification
Abnormal calcification of the mitral valve.
Identifier: HP:0004382
Parent terms: is a Abnormal mitral valve morphology; is a Cardiac valve calcification
Child terms with annotated genes: Mitral annular calcification (1)
